Organism: Caenorhabditis elegans
Source: GTRD 18.06
Method: at least one ChIP-seq meta-cluster of the factor in the promoter, -1000 to +100 bp from the transcription start site

Bound genes (167):
C30C11.14, rps-23, 21ur-15210, pqbp-1.2, set-21, drr-2, col-38, rpl-36, T04C12.29, Y39A1B.9, 21ur-14027, F56F3.11, his-32, cyc-2.1, swsn-3, linc-43, F56F3.10, rps-12, Y105C5A.1268, F54C9.17, Y47G6A.14, T06D8.9, ZK381.57, rps-15A, jtr-1,
rps-3A, rps-14, rps-28, pdtf-1, K01G5.10, ZK381.39, F54E7.10, set-16, rpl-35, lhfp-4, cup-14, W05B2.8, bop-1, rfc-4, sdpn-1, C30E1.9, pfd-1, 21ur-1645, AH9.7, F32D8.13, ZK899.9, C26F1.14, cdc-48.1, rpl-11.2, Y53G8AM.8,
rpl-7A, F54E7.11, C26F1.13, crt-1, Y77E11A.7, ska-3, B0393.12, F01G4.6, ZK899.t1, icd-2, LLC1.120, T02E9.23, 21ur-12119, ZK381.36, linc-78, rbc-2, F02C12.3, rps-20, hsp-60, lit-1, set-26, hsp-110, F33H2.3, F22E12.9, 21ur-944,
F22E12.10, rpl-5, ndab-2, 21ur-10890, 21ur-3995, F54C9.16, R05F9.14, Y38A10A.8, btbd-10, dld-1, sac-2, rpl-39, Y24D9A.10, C06A1.9, rbg-3, Y105C5A.1272, tba-2, pas-3, alh-9, Y41D4B.4, rpl-37A, Y22D7AL.10, cct-1, fau-1, tsr-2,
zfp-1, Y39A1B.6, ifet-1, mir-5549, spin-2, sec-61.G, clsp-1, C18A11.13, mir-354, ZK899.10, spcs-3, 21ur-9015, Y17G9B.5, spg-7, ndua-8, rpl-3, eef-2, 21ur-2361, ZK381.43, mrps-7, ndub-8, C08F8.13, Y38A10A.10, 21ur-14492, rpl-18A,
Y39B6A.43, use-1, tasp-1, fbxa-90, K12H4.5, Y57G11C.3, 21ur-8889, rpl-31, ZK381.53, T04C12.22, F09A5.3, dpm-3, sgt-1, rpn-3, 21ur-10547, ogt-1, 21ur-4225, T02E9.24, F36A2.7, rps-24, eif-3.B, eef-1A.1, 21ur-13616, eelo-2, his-31,
efl-1, cct-6, Y24D9A.9, polh-1, ZK381.50, ins-39, dsh-2, rpsa-1, 21ur-3824, mig-5, ekl-4, F28D1.13, 21ur-1261, 21ur-10433, R09E10.16, C26F1.3, rpn-9

Factor: pax-1 (Paired box protein 1 homolog)
